magnesium chelatase activity
Arabidopsis thaliana, Gene Ontology annotations

Catalysis of the reaction: ATP + H2O + Mg2+ + protoporphyrin IX = ADP + 3 H+ + Mg-protoporphyrin IX + phosphate.

Identifier: GO:0016851
Parent terms: is a ligase activity, forming nitrogen-metal bonds, forming coordination complexes
Aspect: molecular function
Evidence codes: IEA electronic annotation; ISS sequence or structural similarity; NAS non-traceable author statement

Genes annotated directly (5):
- ALB1 (ALBINA 1): enables, IEA
- GUN5 (magnesium-chelatase subunit chlH, chloroplast, putative / Mg-protoporphyrin IX chelatase, putative (CHLH)): enables, IEA; ISS PMID:11172074
- CHLI1 (P-loop containing nucleoside triphosphate hydrolases superfamily protein): enables, NAS PMID:11842180; IEA
- CHLI2 (magnesium chelatase i2): enables, IEA; ISS PMID:11842180
- AT2G21860 (violaxanthin de-epoxidase-like protein): enables, IEA
